Organism: Homo sapiens
Source: DrugCentral

Targets (9):
- TUBB1 (tubulin beta 1 class VI): inhibitor; mechanism of action; tumour-associated antigen
- TUBB2B (tubulin beta 2B class IIb): inhibitor; mechanism of action; tumour-associated antigen
- TUBB8 (tubulin beta 8 class VIII): inhibitor; mechanism of action; tumour-associated antigen
- TUBB4A (tubulin beta 4A class IVa): inhibitor; mechanism of action; tumour-associated antigen
- TUBB2A (tubulin beta 2A class IIa): inhibitor; mechanism of action; tumour-associated antigen
- TUBB4B (tubulin beta 4B class IVb): inhibitor; mechanism of action; tumour-associated antigen
- TUBB (tubulin beta class I): inhibitor; mechanism of action; tumour-associated antigen
- TUBB3 (tubulin beta 3 class III): inhibitor; mechanism of action; tumour-associated antigen
- TUBB6 (tubulin beta 6 class V): inhibitor; mechanism of action; tumour-associated antigen

Compound: vinflunine
